Cell type: Fibroblast, Central nervous system
Species: Mus musculus
Database: CellMarker 2.0
Cell Ontology: CL:0000057
Papers: A spatial and cellular distribution of rabies virus infection in the mouse brain revealed by fMOST and single-cell RNA sequencing. Clinical and translational medicine 2022 (PMID 35051311)
Tissue: Central nervous system
Condition: normal

Marker genes (1):
- Dcn (decorin): experiment (PMID 35051311)
